Organism: Homo sapiens
Source: Gene Ontology annotations
Aspect: cellular component
Evidence codes: IBA biological aspect of ancestor; IDA direct assay; IEA electronic annotation; ISS sequence or structural similarity

Genes annotated directly (6):
- CCDC78 (coiled-coil domain containing 78): located in, IDA PMID:24075808
- CDC20B (cell division cycle 20B): located in, IDA PMID:30405130
- CEP152 (centrosomal protein 152): located in, ISS; IEA
- DEUP1: is active in, IBA | located in, ISS; IEA
- PLK4 (polo like kinase 4): located in, ISS; IEA
- SASS6 (SAS-6 centriolar assembly protein): located in, ISS; IEA

GO term: deuterosome
A spherical, electron dense, cytoplasmic structure that is involved in de novo assembly of centrioles.
Identifier: GO:0098536
Parent terms: is a intracellular membraneless organelle
